Organism: Homo sapiens
Source: Enrichr library DisGeNET
Set type: genes associated with a disease
Resource: https://www.disgenet.org

Genes (13):
- IFNA1 (interferon alpha 1)
- SELPLG (selectin P ligand)
- FN1 (fibronectin 1)
- THBD (thrombomodulin)
- IL10 (interleukin 10)
- CXCL10 (C-X-C motif chemokine ligand 10)
- CXCL8 (C-X-C motif chemokine ligand 8)
- IFIH1 (interferon induced with helicase C domain 1)
- IFNA13 (interferon alpha 13)
- SCARB2 (scavenger receptor class B member 2)
- OAS3 (2'-5'-oligoadenylate synthetase 3)
- MX1 (MX dynamin like GTPase 1)
- TLR3 (toll like receptor 3)

Gene set: Enterovirus 71 infection
